Set: PMC2396219__F2
Species: Homo sapiens
Database: Harmonizome dataset PFOCR Pathway Figure Associations 2023
Description: PPARA and AMPK activities in the cancer cells exposed to energetic stress (Pathway Figure Optical Character Recognition, )
Study: PMC2396219
Link: https://pfocr.wikipathways.org/figures/PMC2396219__F2.html
Set type: pathway

Genes (8):
- BAD (BCL2 associated agonist of cell death)
- IRS1 (insulin receptor substrate 1)
- MDM2 (MDM2 proto-oncogene)
- MTOR (mechanistic target of rapamycin kinase)
- PPARA (peroxisome proliferator activated receptor alpha)
- RHEB (Ras homolog, mTORC1 binding)
- TSC1 (TSC complex subunit 1)
- TSC2 (TSC complex subunit 2)
